Organism: Drosophila melanogaster
Source: Gene Ontology annotations
Aspect: biological process
Evidence codes: IEA electronic annotation; IGI genetic interaction; IMP mutant phenotype; TAS traceable author statement

Genes annotated directly (10):
- htl (heartless): involved in, IMP PMID:8957000; IMP PMID:9621429; IMP PMID:9778498
- ths (thisbe): involved in, IMP PMID:20530544
- bin (biniou): involved in, IMP PMID:11691840; IEA
- bap (bagpipe): involved in, TAS PMID:12027431
- stumps (stumps): involved in, IMP PMID:9778498
- twi (twist): involved in, TAS PMID:11486054; IMP PMID:11688563
- srp (serpent): involved in, IMP PMID:11245585
- Ras85D (Ras oncogene at 85D): involved in, IMP PMID:9621429; IGI with htl PMID:9778498
- nst (nesthocker): involved in, IMP PMID:22375049
- pyr (pyramus): involved in, IMP PMID:20530544

Further genes annotated to more specific terms (4):
- abd-A (abdominal A)
- mam (mastermind)
- pan (pangolin)
- Ubx (Ultrabithorax)

GO term: mesodermal cell fate commitment
The cell differentiation process that results in commitment of a cell to become part of the mesoderm.
Identifier: GO:0001710
Synonyms: mesoderm cell fate commitment
Parent terms: is a cell fate commitment involved in formation of primary germ layer; part of mesodermal cell differentiation
Child terms with annotated genes: mesodermal cell fate determination (3); mesodermal cell fate specification (5)
